# Vinblastine sulfate salt

Organism: Homo sapiens
Source: Probes & Drugs

Targets (10):
- MTOR (mechanistic target of rapamycin kinase): cellular pActivity 6.23
- GMNN (geminin DNA replication inhibitor): biochemical pActivity 7.3
- MAPT (microtubule associated protein tau): biochemical pActivity 4.95
- KMT2A (lysine methyltransferase 2A): biochemical pActivity 4.8
- NPSR1 (neuropeptide S receptor 1): biochemical pActivity 6.2
- BLM (BLM RecQ like helicase): biochemical pActivity 4.0
- PMP22 (peripheral myelin protein 22): biochemical pActivity 4.97
- RECQL (RecQ like helicase): biochemical pActivity 4.85
- MEN1 (menin 1): biochemical pActivity 4.8
- LMNA (lamin A/C): biochemical pActivity 6.95
